GO term: positive regulation of JNK cascade
Species: Macaca mulatta
Database: Gene Ontology annotations
Description: Any process that activates or increases the frequency, rate or extent of signal transduction mediated by the JNK cascade.
Identifier: GO:0046330
Synonyms: up regulation of JNK cascade; up-regulation of JNK cascade; upregulation of JNK cascade
Parent terms: is a positive regulation of MAPK cascade; is a regulation of JNK cascade
Regulates: positively regulates JNK cascade
Aspect: biological process
Evidence codes: IBA biological aspect of ancestor; IEA electronic annotation

Genes annotated directly (2):
- TAOK2 (TAO kinase 2): involved in, IEA; IBA
- TPD52L1 (TPD52 like 1): involved in, IEA; IBA

Genes annotated directly: involved in, IEA (61):
AGER, APP, AXIN1, BIRC7, CCL19, CCL21, CCN2, DAB2IP, DKK1, DVL2, DVL3, EDA2R, EDAR, EDN1, EPHA4, ERBB2, ERBB3, ERN1, ERN2, F2RL1, FGF19, FLT4, FZD10, HIPK2, HRAS,
LTBR, MAP3K10, MAP3K11, MAP3K5, MAP4K2, MAPK8IP1, MBIP, MFHAS1, MINK1, MYOC, NAIP, NR2C2, PJA2, PLCB1, PTK2B, PYCARD, RIPK1, RNF13, SERPINF2, SLAMF1, TAOK1, TAOK3, TIRAP, TLR3, TLR9,
TNF, TNFRSF11A, TNFRSF19, TNIK, TRAF4, TRAF6, TRPV4, WNT16, WNT5A, XIAP, ZNF622

Genes annotated directly: involved in, IBA (8):
DUSP22, MAPKBP1, NRK, RASSF2, SH3RF1, UNC5CL, WNT7A, WNT7B

Genes annotated directly: involved in, IBA; IEA (5):
GADD45A GADD45B GADD45G SH3RF2 SH3RF3
